Compounds and their targets, DGIdb
Organism: Homo sapiens
Each line gives the genes, then the name.

UTS2R (agonist; GuideToPharmacology) -> UROTENSIN-II
UTS2R (agonist; GuideToPharmacology) -> [PEN5]U-(4-11) (HUMAN)
UTS2R (agonist; GuideToPharmacology) -> AC-7954
UTS2R (agonist; GuideToPharmacology) -> FL104
UTS2R (agonist; GuideToPharmacology) -> [125I]U-II (HUMAN)
UTS2R (agonist; GuideToPharmacology) -> UROTENSIN II-RELATED PEPTIDE
UTS2R (agonist; GuideToPharmacology) -> UROLININ
UTS2R (agonist; GuideToPharmacology) -> U-II-(4-11) (HUMAN)
UTS2R (agonist; GuideToPharmacology) -> [3-IODO-TYR6]U-II-(4-11) (HUMAN)
UTS2R (inhibitor; ChEMBL, GuideToPharmacology) -> PALOSURAN
UTS2R (inhibitor; DTC, GuideToPharmacology) -> URANTIDE
UTS2R (inhibitor; GuideToPharmacology) -> DS37001789
UTS2R (inhibitor; GuideToPharmacology) -> SB-611812
UTS2R (inhibitor; GuideToPharmacology) -> SR101099
UTS2R (inhibitor; GuideToPharmacology) -> JNJ-39319202
UTS2R (inhibitor; GuideToPharmacology) -> TOLYACETYL-C[DCYS-APA-DTRP-ORN-VAL-CYS]-HIS-AMIDE
UTS2R (inhibitor; GuideToPharmacology) -> BIM 23127
UTS2R (inhibitor; GuideToPharmacology) -> RCI-0879
UTS2R (inhibitor; GuideToPharmacology) -> S6716
UTS2R (inhibitor; GuideToPharmacology) -> SB-706375
UTS2R (inhibitor; GuideToPharmacology) -> 4-CL-CINNAMOYL-C[DCYS-4PAL-DTRP-ORN-VAL-CYS]-HIS-AMIDE
UTS2R (inhibitor; GuideToPharmacology); CYP3A4 (inhibitor; GuideToPharmacology) -> COMPOUND 1A [PMID: 18573659]
VAMP1 (TEND, TdgClinicalTrial); SYT2 (TEND, TdgClinicalTrial); VAMP2 (inhibitor; ChEMBL, TEND, TdgClinicalTrial) -> BOTULINUM TOXIN TYPE B
VCAM1 (TdgClinicalTrial) -> AGI-1067, SUCCINOBUCOL
VCP (TTD) -> CB-5083
VDAC3 (TTD) -> PRLX93936
VDR (DTC) -> FENBUTATIN OXIDE
VDR (DTC) -> TRIAZOPHOS
VDR (DTC) -> TRICIFEROL
VDR (DTC) -> CHINOMETHIONAT
VDR (DTC) -> FURATHIOCARB
VDR (DTC) -> HERNANDEZINE
VDR (DTC) -> PROTHIOFOS
VDR (DTC) -> CAPTAMINE
VDR (DTC) -> 2-(4-HYDROXYBENZYLIDENE)MALONONITRILE
VDR (DTC) -> IPRONIAZID SULFATE
VDR (DTC) -> TETRAHYDROGAMBOGIC ACID
VDR (DTC) -> ETHACRIDINE
VDR (DTC) -> DIXANTHOGEN
VDR (DTC) -> ANTIAROL
